# hydrops fetalis

Organism: Mus musculus (genes given as human orthologs)
Source: Harmonizome dataset MPO Gene-Phenotype Associations
Set type: phenotype
Association: gene-phenotype associations from phenotyping studies of knockout mice
Measurement: association by various assays depending on phenotype

The abnormal accumulation of fluid in two or more fetal compartments, including ascites, pleural effusion, pericardial effusion, and skin edema. (Human Phenotype Ontology, HP_0001789)

Genes (73):
LIX1L MARCHF5 CXCR4 USP3 CALCRL OSR1 TBX1 PHF20 NPR1 GNAS CITED2 ARF6 TFRC GLDC PLXNB2 SYK TBX5 CCDC134 FES VEGFC HLX CSNK2A1 PKD1 ARID2 PKD2
CC2D2A PTPN11 FLT4 MTFMT PDS5B RICTOR IGF1R ADAMTS6 TCF7L1 TSC1 ZEB1 SOX4 EHD1 KMT5B SYMPK ZFPM2 CYFIP2 PFKL EZR TRAF6 TBX2 RIPK4 ADM NF1 FOXP1
B9D2 TAB1 CBX1 CRK KIFAP3 PDGFRA COP1 FOXM1 FOXC1 CIRSR GATA4 ECE1 ATP11A SPTBN1 LZTR1 CHRD TCF7L2 KIFBP PODXL DPH1 LHX2 PDGFRB CHTOP

Link: http://www.informatics.jax.org/searches/Phat.cgi?id=MP:0002192
